GOBP_POSITIVE_REGULATION_OF_CELL_CYCLE_CHECKPOINT
Homo sapiens, MSigDB 2026.2.Hs, GO biological process

positive regulation of cell cycle checkpoint

Exact source: GO:1901978

Members (26):
AURKB, AURKC, BIRC5, CCAR2, CDCA8, DYNC1H1, DYNC1I1, DYNC1I2, DYNC1LI1, DYNLL1, DYNLL2, DYNLRB1, DYNLRB2, DYNLT1, DYNLT3, GEN1, INCENP, MAD1L1, MAD2L1, MAP3K20, NDC80, TELO2, TPR, TTI1, TTI2,
XRCC3
